Organism: Arabidopsis thaliana
Source: Gene Ontology annotations
Aspect: molecular function
Evidence codes: IDA direct assay

Genes annotated directly (1):
- UGT74F2 (UDP-glucosyltransferase 74F2): enables, IDA PMID:26116607

GO term: nicotinate-O-glucosyltransferase activity
Catalysis of the reaction: nicotinate + UDP-D-glucose = O-D-glucosylnicotinate + UDP.
Identifier: GO:0090704
Parent terms: is a UDP-glucosyltransferase activity
